Organism: Homo sapiens
Source: Gene Ontology annotations
Aspect: biological process
Evidence codes: IDA direct assay; IEA electronic annotation; IMP mutant phenotype

Genes annotated directly (3):
- CD33 (CD33 molecule): involved in, IDA PMID:15597323
- FN1 (fibronectin 1): involved in, IDA PMID:34089617; IEA
- LILRB4 (leukocyte immunoglobulin like receptor B4): involved in, IDA PMID:19833736; IDA PMID:34089617; IMP PMID:9151699

GO term: negative regulation of monocyte activation
Any process that stops, prevents or reduces the frequency, rate or extent of monocyte activation.
Identifier: GO:0150102
Synonyms: repression of monocyte activation
Parent terms: is a negative regulation of leukocyte activation
Regulates: negatively regulates monocyte activation
